Organism: Homo sapiens
Source: Enrichr library BioPlex 2017
Set type: proteins that physically interact with the named protein or belong to its complex
Resource: http://bioplex.hms.harvard.edu/

Genes (34):
- PRSS23 (serine protease 23)
- PTPRS (protein tyrosine phosphatase receptor type S)
- LAMA5 (laminin subunit alpha 5)
- B4GALT3 (beta-1,4-galactosyltransferase 3)
- CNTNAP3 (contactin associated protein family member 3)
- ST3GAL4 (ST3 beta-galactoside alpha-2,3-sialyltransferase 4)
- RPL23 (ribosomal protein L23)
- BPNT2 (3'(2'), 5'-bisphosphate nucleotidase 2)
- RPL26L1 (ribosomal protein L26 like 1)
- AGRN (agrin)
- LAMB1 (laminin subunit beta 1)
- EXT1 (exostosin glycosyltransferase 1)
- CEMIP2 (cell migration inducing hyaluronidase 2)
- NDST2 (N-deacetylase and N-sulfotransferase 2)
- COL4A2 (collagen type IV alpha 2 chain)
- QSOX1 (quiescin sulfhydryl oxidase 1)
- STC2 (stanniocalcin 2)
- STRBP (spermatid perinuclear RNA binding protein)
- CA11 (carbonic anhydrase 11 (inactive))
- GDF11 (growth differentiation factor 11)
- PDF (peptide deformylase, mitochondrial)
- LAMB2 (laminin subunit beta 2)
- C1GALT1 (core 1 synthase, glycoprotein-N-acetylgalactosamine 3-beta-galactosyltransferase 1)
- SPTB (spectrin beta, erythrocytic)
- CHST3 (carbohydrate sulfotransferase 3)
- NXPE3 (neurexophilin and PC-esterase domain family member 3)
- LAMA1 (laminin subunit alpha 1)
- TIMP3 (TIMP metallopeptidase inhibitor 3)
- UBR3 (ubiquitin protein ligase E3 component n-recognin 3)
- COL18A1 (collagen type XVIII alpha 1 chain)
- HS6ST1 (heparan sulfate 6-O-sulfotransferase 1)
- B4GALT5 (beta-1,4-galactosyltransferase 5)
- B4GALT7 (beta-1,4-galactosyltransferase 7)
- CHST12 (carbohydrate sulfotransferase 12)

Gene list: CRP
